# regulation of apoptotic process

Organism: Canis lupus familiaris
Source: Gene Ontology annotations
Aspect: biological process
Further genes annotated only to more specific terms: 521
Evidence codes: IBA biological aspect of ancestor; IEA electronic annotation; ISS sequence or structural similarity

Any process that modulates the occurrence or rate of cell death by apoptotic process.

Genes annotated directly (3):
- GJA1 (gap junction protein alpha 1): involved in, ISS
- PAX8 (paired box 8): involved in, ISS
- SOX9 (SRY-box transcription factor 9): involved in, ISS

Genes annotated directly: involved in, IEA (109):
A0A8I3NY26 A0A8I3QT53 AGTR2 ALPK2 ANP32E APAF1 APOE ATF4 ATF5 ATG7 BAG6 BAK1 BAX BCL10 BCL2 BCL2A1 BCL2L1 BCL2L13 BCL2L14 BCL2L15 BCL2L2 BCL3 BCL6 BID BIRC2
BIRC3 BOK CAAP1 CARD10 CARD11 CARD14 CARD6 CARD8 CARD9 CASP10 CASP12 CASP2 CASP4 CASP8 CASP9 CD44 CFLAR CIDEA CIDEB CIDEC CITED1 CRADD CXCL10 DAPK1 DAXX
DDX42 DEDD DEDD2 DFFA DLG5 FADD FANK1 FATE1 FBXO11 GSK3B HNRNPK HS1BP3 HSF4 HSP90AA1 IFIH1 IKZF3 IRF3 KHDRBS1 LOC102156509 LRP6 MCL1 NAE1 NF2 NLRP1 NOD1
NOD2 NOP53 NOTCH2 PEA15 PHLPP1 PLK5 PLSCR3 PPP1R13B PRDX2 PYCARD RBM25 RIPK2 RPS3 RTKN SFRP2 SPHK2 STAT1 STK26 TGM2 TIPE2 TIPE3 TNFAIP8 TNFAIP8L1 TOMM70 TOX3
TP53BP2 TRAF2 TRAF3 TRAF4 TRAF5 TRAF6 TRIM24 USP42 ZBTB7A

Genes annotated directly: involved in, IBA; IEA (20):
- A0A8I3NBQ5
- AGT (angiotensinogen)
- ANP32A (acidic nuclear phosphoprotein 32 family member A)
- ANP32B (acidic nuclear phosphoprotein 32 family member B)
- CLU (clusterin)
- FBXO10 (F-box protein 10)
- JAK2 (Janus kinase 2)
- JAK3 (Janus kinase 3)
- LOC119868881 (ubiquitin carboxyl-terminal hydrolase 17-like protein 6)
- LOC119869165 (ubiquitin carboxyl-terminal hydrolase 17-like protein 6)
- LOC119869187 (ubiquitin carboxyl-terminal hydrolase 17-like protein 6)
- LOC119874734 (ubiquitin carboxyl-terminal hydrolase 17-like protein 6)
- LOC119877067 (ubiquitin carboxyl-terminal hydrolase 17-like protein 6)
- LOC119878356 (ubiquitin carboxyl-terminal hydrolase 17-like protein 6)
- LOC119878383 (ubiquitin carboxyl-terminal hydrolase 17-like protein 6)
- LOC119878700 (ubiquitin carboxyl-terminal hydrolase 17-like protein 6)
- LOC119878915 (ubiquitin carboxyl-terminal hydrolase 17-like protein 6)
- MADD (MAP kinase activating death domain)
- PINK1 (PTEN induced kinase 1)
- USP36 (ubiquitin specific peptidase 36)

Genes annotated directly: involved in, IBA (4):
- HIP1 (huntingtin interacting protein 1)
- HIP1R (huntingtin interacting protein 1 related)
- TP53 (tumor protein p53)
- TP63 (tumor protein p63)

Identifier: GO:0042981
Parent terms: is a regulation of programmed cell death
Regulates: regulates apoptotic process
Child terms with annotated genes: regulation of muscle cell apoptotic process (24); regulation of myeloid cell apoptotic process (6); regulation of glial cell apoptotic process (4); positive regulation of apoptotic process (229); negative regulation of apoptotic process (366); regulation of neuron apoptotic process (71); regulation of apoptotic process in bone marrow cell (1); regulation of epithelial cell apoptotic process (12); regulation of apoptotic process involved in development (3); regulation of leukocyte apoptotic process (29); regulation of anoikis (12); regulation of fibroblast apoptotic process (5); regulation of endothelial cell apoptotic process (27); regulation of mesenchymal cell apoptotic process (1); regulation of apoptotic signaling pathway (174)
